Organism: Bos taurus
Source: Gene Ontology annotations
Aspect: biological process
Evidence codes: IBA biological aspect of ancestor; IEA electronic annotation; ISS sequence or structural similarity

Genes annotated directly (4):
- MT3 (metallothionein 3): involved in, ISS
- SLC39A13 (solute carrier family 39 member 13): involved in, ISS; IEA
- SLC30A9 (solute carrier family 30 member 9): involved in, IEA; IBA
- SLC30A6 (solute carrier family 30 member 6): involved in, IBA

Genes annotated directly: involved in, IEA (8):
SLC30A1, SLC30A5, SLC39A8, SLC30A8, TRPM7, SLC39A9, SLC30A7, SLC39A5

Further genes annotated to more specific terms (17):
SLC11A1 SLC1A1 SLC30A10 SLC30A2 SLC30A3 SLC30A4 SLC39A1 SLC39A11 SLC39A12 SLC39A14 SLC39A2 SLC39A3 SLC39A4 SLC39A6 SLC39A7 TMEM163 TRPM2

GO term: zinc ion transport
The directed movement of zinc (Zn II) ions into, out of or within a cell, or between cells, by means of some agent such as a transporter or pore.
Identifier: GO:0006829
Synonyms: zinc II ion transport; zinc transport
Parent terms: is a transition metal ion transport
Child terms with annotated genes: zinc ion transmembrane transport (28)
